Gene list: Neural Crest Cell Development (GO:0014032)
Species: Homo sapiens
Database: Enrichr library GO Biological Process 2026
Set type: genes annotated to a Gene Ontology biological process
Resource: http://www.geneontology.org/

Genes (47):
GDNF, SEMA4D, SEMA3B, SOX10, SEMA6C, TAPT1, HTR2B, SEMA6D, KBTBD8, SEMA6A, SEMA4F, SHH, SEMA3C, PDCD6, NRG1, NOLC1, SEMA3E, TBX1, SEMA6B, KLHL12, CORO1C, SEMA5A, SEMA4A, SNAI2, SEMA4G,
SEMA3G, SEMA3F, PEF1, NRTN, FGF12, FN1, RADIL, SEMA7A, SOX8, ERBB4, TCOF1, NRP1, CYP26C1, SEMA4C, SEMA3A, SEMA5B, SEMA3D, CDH2, GFAP, ARB2A, SEMA4B, PHACTR4
